Organism: Mus musculus
Source: Alliance of Genome Resources curated wild-type expression
Aspect: anatomical structure

Genes expressed here (11):
- Ascl1 (achaete-scute family bHLH transcription factor 1): (TS22, RNA in situ) PMID:18465790
- Cdh1 (cadherin 1): (TS21, immunohistochemistry) PMID:12216988; (TS20, immunohistochemistry) PMID:12216988
- Ifitm1 (interferon induced transmembrane protein 1): (TS22, knock-in reporter) PMID:23115618; (TS21, knock-in reporter) PMID:23115618
- P2rx3 (purinergic receptor P2X, ligand-gated ion channel, 3): (TS22, immunohistochemistry) PMID:24378336
- Prox1 (prospero homeobox 1): (TS20, RNA in situ) PMID:18465790; (TS22, RNA in situ) PMID:18465790
- Sfrp5 (secreted frizzled-related sequence protein 5): (TS21, RNA in situ) PMID:26483492
- Shh (sonic hedgehog signaling molecule): (TS21, RNA in situ) PMID:18465790; (TS22, immunohistochemistry) PMID:18465790; 3 more
- Six4 (sine oculis-related homeobox 4): (TS21, RNA in situ) PMID:21978088
- Tubb3 (tubulin, beta 3 class III): (TS22, immunohistochemistry) PMID:24378336
- Uchl1 (ubiquitin carboxy-terminal hydrolase L1): (TS21, immunohistochemistry) PMID:12216988; (TS21, immunohistochemistry) PMID:21978088; 2 more
- Wnt10b (WNT family member 10B): (TS20, RNA in situ) PMID:22024319

Structure: tongue papillary placode
Identifier: EMAPA:36761
Parent terms: is a non-neurogenic placode; part of tongue
